X-linked retinitis pigmentosa and sinorespiratory infections
Homo sapiens, Alliance of Genome Resources disease annotations

A syndrome characterized by retinitis pigmentosa and recurrent respiratory infections with nasal ciliary abnormalities and hearing loss in some patients that has material basis in mutation in the RPGR gene on chromosome Xp11.4.

Identifier: DOID:0112124
Synonyms: primary ciliary dyskinesia-retinitis pigmentosa syndrome; RPSRDF; X-linked retinitis pigmentosa and sinorespiratory infections, with or without deafness
Parent terms: is a X-linked monogenic disease; is a retinitis pigmentosa; is a syndrome; is a Respiratory Tract Infections; is a Deafness
Evidence codes: IAGP association of genotype and phenotype

Associated genes (1):
- RPGR (retinitis pigmentosa GTPase regulator): implicated, IAGP
